Disease: Arthritis, Psoriatic
Species: Homo sapiens
Database: DisGeNET, curated associations
UMLS: C0003872
Class: Disease or Syndrome

Associated genes (14):
- TRAF3IP2 (TRAF3 interacting protein 2): score 0.47; CTD; 2 papers
- HLA-C (major histocompatibility complex, class I, C): score 0.40; CTD; 1 papers
- IL12B (interleukin 12B): score 0.40; CTD; 1 papers
- TNF (tumor necrosis factor): score 0.40; CTD; 2 papers
- NOD2 (nucleotide binding oligomerization domain containing 2): score 0.40; CTD; 0 papers
- NOS2 (nitric oxide synthase 2): score 0.32; CTD; 1 papers
- NR4A2 (nuclear receptor subfamily 4 group A member 2): score 0.32; CTD; 1 papers
- RUNX2 (RUNX family transcription factor 2): score 0.31; CTD; 1 papers
- CXCL8 (C-X-C motif chemokine ligand 8): score 0.31; CTD; 1 papers
- LTA (lymphotoxin alpha): score 0.31; CTD; 1 papers
- MEFV (MEFV innate immunity regulator, pyrin): score 0.31; CTD; 1 papers
- FBXL19 (F-box and leucine rich repeat protein 19): score 0.31; CTD; 1 papers
- BMP4 (bone morphogenetic protein 4): score 0.30; CTD; 1 papers
- CD68 (CD68 molecule): score 0.30; CTD; 1 papers
